# 3-isopropylmalate dehydratase activity

Organism: Escherichia coli K-12
Source: Gene Ontology annotations
Aspect: molecular function
Evidence codes: IBA biological aspect of ancestor; IEA electronic annotation; NAS non-traceable author statement

Catalysis of the reaction: (2R,3S)-3-isopropylmalate = (2S)-2-isopropylmalate.

Genes annotated directly (2):
- leuD (3-isopropylmalate dehydratase subunit LeuD): enables, IEA; IBA
- leuC (3-isopropylmalate dehydratase subunit LeuC): enables, IEA

Complexes and other annotated entities (1):
- 3-isopropylmalate dehydratase complex: enables, NAS PMID:4587614

Identifier: GO:0003861
Parent terms: is a hydro-lyase activity
